GO term: chemokine (C-C motif) ligand 5 signaling pathway
Species: Mus musculus
Database: Gene Ontology annotations
Description: The series of molecular signals initiated by chemokine CCL5 binding to its receptor on the surface of a target cell, and ending with the regulation of a downstream cellular process, e.g. transcription.
Identifier: GO:0035689
Synonyms: CCL5-mediated signaling pathway; chemokine (C-C motif) ligand 5 signalling pathway; RANTES-mediated signaling pathway
Parent terms: is a chemokine-mediated signaling pathway
Aspect: biological process
Evidence codes: IEA electronic annotation; ISO sequence orthology

Genes annotated directly (1):
- Ccl5 (C-C motif chemokine ligand 5): involved in, IEA; ISO
